Structure: A1-7 dorsal acute muscle 3
Species: Drosophila melanogaster
Database: Alliance of Genome Resources curated wild-type expression
Description: The third dorsal-most dorsal acute muscle of embryonic/larval abdominal segments 1-7.
Identifier: FBbt:00058423
Synonyms: A1-7 DA3; A1-7 dio1; A1-7 dorsal internal oblique 1
Parent terms: is a A1-7 dorsal acute muscle; is a dorsal acute muscle 3; part of larval abdominal segment A2-7
Child terms with annotated genes: muscle cell of A1-7 dorsal acute muscle 3 (3); abdominal 2 dorsal acute muscle 3 (1); abdominal 7 dorsal acute muscle 3 (1)

Genes expressed here (1):
- dpr10 (defective proboscis extension response 10): (embryonic stage 16, in situ reporter) PMID:30714906; (third instar larval stage, in situ reporter) PMID:30714906; 1 more

Further genes annotated to more specific terms (3):
- Ip6k (Inositol hexakisphosphate kinase)
- kn (knot)
- mtSSB (mitochondrial single stranded DNA-binding protein)
